Disease: peroxisome biogenesis disorder 6A
Species: Caenorhabditis elegans
Database: Alliance of Genome Resources disease annotations
Description: A Zellweger syndrome that has material basis in homozygous or compound heterozygous mutation in the PEX10 gene on chromosome 1p36.
Identifier: DOID:0080481
Synonyms: PBD6A; Peroxisome Biogenesis Disorder 6A (Zellweger)
Parent terms: is a peroxisomal biogenesis disorder; is a Zellweger syndrome
Evidence codes: IEA electronic annotation

Associated genes (1):
- C32D5.11 (RING-type domain-containing protein): implicated via orthology, IEA based on PEX10 (Hsa)
